SJF-8240
Homo sapiens, Probes & Drugs

Targets (5):
- MAPK13 (mitogen-activated protein kinase 13): cellular pActivity 5.65
- MAPK14 (mitogen-activated protein kinase 14): cellular pActivity 6.64
- MET (MET proto-oncogene, receptor tyrosine kinase): cellular pActivity 6.51
- RIPK2 (receptor interacting serine/threonine kinase 2): cellular pActivity 5.8
- VHL (von Hippel-Lindau tumor suppressor): cellular pActivity 7.3
